Multiple Sclerosis, Relapsing-Remitting
Homo sapiens, DisGeNET, all sources

UMLS: C0751967
Class: Disease or Syndrome

Score 0.3 or more (1):
- APOE (apolipoprotein E)

Score 0.1 to 0.3 (1):
- IFNB1 (interferon beta 1)

Score below 0.1, mostly text-mined (204):
CD52, IFNA1, IFNA13, IL10, NEFL, TNF, BDNF, HLA-DRB1, IL17A, MBTPS1, CSF2, S1PR1, IFNG, IL2RA, ISG20, LAMC2, CHI3L1, CXCL8, LEP, LEPR, MBP, NOS2, TGFB1, TLR7, MIR326,
AADAC, FAS, BCL2, TSPO, MS4A1, HLA-DQA1, IL1B, IL4, IL6, IL11, IL12B, ITGA4, MMP2, MMP9, MOG, FBXW4, SPP1, FOXP3, KRT20, RBM45, MIR142, MIR17, NAT1, ACTB, GRK2,
ALB, ALOX15, APEX1, FASLG, AQP4, BMP2, BMP4, BMP5, CASP1, CBS, CD14, CD19, CD28, ENTPD1, CFL1, CNGB1, CRYAB, CTLA4, CX3CR1, CYP24A1, DDIT3, DHCR24, FCGR2A, FCGR3A, LRRC32,
GEM, GH1, CXCR3, HLA-A, HLA-G, HP, HPRT1, ICAM1, IGF1, IGFBP3, IL1RN, IL2, IL7R, IL12RB2, IL15, IL18, CXCL10, ITGB1, KIR3DL1, LBR, LTA, MAPT, MEFV, MTR, MT-CO1,
MT-CO2, MTHFR, MYC, NFE2L2, NINJ2, NR4A2, PECAM1, PHEX, PLD1, PLP1, PML, POU5F1, PRCC, PSMB8, PTH, PTHLH, PVT1, BRD2, CCL2, CCL5, CCL11, CX3CL1, SDC1, SLC6A3, SLC19A1,
SNCA, SOX2, RO60, TAP2, TRBV20OR9-2, TIMP2, TNFRSF1A, TNFRSF1B, TRAF2, UBC, UBE2D2, VCAM1, VDR, VEGFA, TRPV1, YWHAZ, FGF23, CDR3, SOCS1, TNFSF10, HSPB3, KLF4, KL, AIM2, TNFSF15,
CCL26, SEMA3A, PIAS3, FST, PPARGC1A, NLRP1, SIRT1, PRDX5, TOR2A, RGCC, ERVW-1, DUOX2, NOX3, IL23A, IL17D, DUOX1, TLR9, DGCR8, RRN3, SLFN12, NKRF, PDXP, ERMN, NLRC4, COP1,
RTN4R, SPG11, SPINK7, HINT2, NLRP3, CARD16, SPNS2, IL23R, IL27, TGM6, IL31, MIR126, MIR146A, MIR15A, MIR181C, MIR20A, MIR21, MIR214, MIR27A, MIR301A, MIR455, POU5F1P3, POU5F1P4, MIR660, CD24,
FAS-AS1, ERVK-20, ERVK-18, ERVK-32
